# developmental and epileptic encephalopathy, 72

Organism: Homo sapiens
Source: GenCC gene-disease validity submissions

Genes (1):
- NEUROD2 (neuronal differentiation 2): limited (autosomal dominant, Ambry Genetics); strong (autosomal dominant, Labcorp Genetics (formerly Invitae)) PMID:16504944 PMID:25250690; strong (autosomal dominant, PanelApp Australia) PMID:30323019 PMID:33438828

Identifier: MONDO:0032710
